# UUCUGCA

Organism: Mus musculus
Source: miEAA, miRBase Seed family mature

microRNAs (1):
- mmu-miR-544-3p
